response to DDT
Arabidopsis thaliana, Gene Ontology annotations

Any process that results in a change in state or activity of a cell or an organism (in terms of movement, secretion, enzyme production, gene expression, etc.) as a result of a DDT stimulus. DDT, dichlorodiphenyltrichloroethane, is a chlorinated hydrocarbon pesticide moderately toxic to humans and other animals.

Identifier: GO:0046680
Parent terms: is a response to insecticide
Aspect: biological process
Evidence codes: IEP expression pattern

Genes annotated directly (1):
- DIN9 (Mannose-6-phosphate isomerase, type I): involved in, IEP PMID:18755683
